Organism: Drosophila melanogaster
Source: FlyEnrichr library GO Biological Process 2018
Set type: genes annotated to a Gene Ontology biological process

Genes (27):
klg, wrapper, sns, bdl, Fas3, ds, caps, kirre, shg, fz, ed, stan, kug, fw, Fas2, CG34353, chp, Con, CadN2, hbs, rst, Dscam3, CadN, Fas1, Dscam2,
Cad74A, Lac

Gene list: homophilic cell adhesion via plasma membrane adhesion molecules (GO:0007156)
